Organism: Sus scrofa
Source: Gene Ontology annotations
Aspect: biological process
Evidence codes: IEA electronic annotation; ISS sequence or structural similarity

Genes annotated directly (2):
- CDKN2A (cyclin dependent kinase inhibitor 2A): involved in, IEA
- MEF2C (myocyte enhancer factor 2C): involved in, ISS

GO term: positive regulation of macrophage apoptotic process
Any process that activates or increases the frequency, rate or extent of macrophage apoptotic process.
Identifier: GO:2000111
Parent terms: is a positive regulation of myeloid cell apoptotic process; is a positive regulation of leukocyte apoptotic process; is a regulation of macrophage apoptotic process
Regulates: positively regulates macrophage apoptotic process
